Organism: Sus scrofa
Source: Gene Ontology annotations
Aspect: biological process
Evidence codes: IEA electronic annotation

Genes annotated directly (3):
- LRRK2 (leucine rich repeat kinase 2): involved in, IEA
- MTA1 (metastasis associated 1): involved in, IEA
- RBX1 (ring-box 1): involved in, IEA

GO term: positive regulation of protein autoubiquitination
Any process that activates or increases the frequency, rate or extent of protein autoubiquitination.
Identifier: GO:1902499
Synonyms: positive regulation of protein auto-ubiquitination; positive regulation of protein auto-ubiquitinylation; positive regulation of protein autoubiquitinylation; positive regulation of protein self-ubiquitination; positive regulation of protein self-ubiquitinylation; up regulation of protein auto-ubiquitination
Parent terms: is a positive regulation of protein ubiquitination; is a regulation of protein autoubiquitination
Regulates: positively regulates protein autoubiquitination
